# MDA-MB-330

Organism: Homo sapiens
Source: Harmonizome dataset COSMIC Cell Line Gene CNV Profiles
Set type: cell line
Association: gene-cell line associations by copy number variation of gene across cell lines
Measurement: copy number variation by microarray

disease: carcinoma (mammary gland primary) (Cell Line Ontology, CLO_0007635)

High copy number (100):
- TADA2A (transcriptional adaptor 2A)
- DUSP14 (dual specificity phosphatase 14)
- SYNRG (synergin gamma)
- HNF1B (HNF1 homeobox B)
- SYT6 (synaptotagmin 6)
- DDX52 (DExD-box helicase 52)
- LOC440434
- TSHB (thyroid stimulating hormone subunit beta)
- TSPAN2 (tetraspanin 2)
- TBC1D3 (TBC1 domain family member 3)
- TRIM33 (tripartite motif containing 33)
- DCLRE1B (DNA cross-link repair 1B)
- NRAS (NRAS proto-oncogene, GTPase)
- AP4B1 (adaptor related protein complex 4 subunit beta 1)
- CSDE1 (cold shock domain containing E1)
- RSBN1 (round spermatid basic protein 1)
- SOCS7 (suppressor of cytokine signaling 7)
- SYCP1 (synaptonemal complex protein 1)
- BCAS2 (BCAS2 pre-mRNA processing factor)
- HIPK1 (homeodomain interacting protein kinase 1)
- AP4B1-AS1 (AP4B1 antisense RNA 1)
- MRPL45 (mitochondrial ribosomal protein L45)
- AMPD1 (adenosine monophosphate deaminase 1)
- OLFML3 (olfactomedin like 3)
- PHTF1 (putative homeodomain transcription factor 1)
- PTPN22 (protein tyrosine phosphatase non-receptor type 22)
- DENND2C (DENN domain containing 2C)
- MAGI3 (membrane associated guanylate kinase, WW and PDZ domain containing 3)
- BCL2L15 (BCL2 like 15)
- SIKE1 (suppressor of IKBKE 1)
- GPR179 (G protein-coupled receptor 179)
- LASP1 (LIM and SH3 protein 1)
- SNORA21 (small nucleolar RNA, H/ACA box 21)
- SRCIN1 (SRC kinase signaling inhibitor 1)
- LASP1NB (LASP1 neighbor)
- RPL23 (ribosomal protein L23)
- MIR4727 (microRNA 4727)
- ARHGAP23 (Rho GTPase activating protein 23)
- MIR4726 (microRNA 4726)
- SPMAP1 (sperm microtubule associated protein 1)
- MLLT6 (MLLT6, PHD finger containing)
- EPOP (elongin BC and polycomb repressive complex 2 associated protein)
- MIR4734 (microRNA 4734)
- PCGF2 (polycomb group ring finger 2)
- PSMB3 (proteasome 20S subunit beta 3)
- CISD3 (CDGSH iron sulfur domain 3)
- PIP4K2B (phosphatidylinositol-5-phosphate 4-kinase type 2 beta)
- LRRC37A11P (leucine rich repeat containing 37 member A11, pseudogene)
- CWC25 (CWC25 spliceosome associated protein)
- FBXO47 (F-box protein 47)
- LOC100131347
- NR1D1 (nuclear receptor subfamily 1 group D member 1)
- ARL5C (ARF like GTPase 5C)
- PLXDC1 (plexin domain containing 1)
- RPL19 (ribosomal protein L19)
- CACNB1 (calcium voltage-gated channel auxiliary subunit beta 1)
- STAC2 (SH3 and cysteine rich domain 2)
- THRA (thyroid hormone receptor alpha)
- CSF3 (colony stimulating factor 3)
- FBXL20 (F-box and leucine rich repeat protein 20)
- PSMD3 (proteasome 26S subunit, non-ATPase 3)
- MED1 (mediator complex subunit 1)
- MED24 (mediator complex subunit 24)
- SNORD124 (small nucleolar RNA, C/D box 124)
- LRRC3C (leucine rich repeat containing 3C)
- GSDMA (gasdermin A)
- ORMDL3 (ORMDL sphingolipid biosynthesis regulator 3)
- GSDMB (gasdermin B)
- CDK12 (cyclin dependent kinase 12)
- ZPBP2 (zona pellucida binding protein 2)
- NEUROD2 (neuronal differentiation 2)
- PPP1R1B (protein phosphatase 1 regulatory inhibitor subunit 1B)
- STARD3 (StAR related lipid transfer domain containing 3)
- PNMT (phenylethanolamine N-methyltransferase)
- TCAP (titin-cap)
- PGAP3 (post-GPI attachment to proteins phospholipase 3)
- ERBB2 (erb-b2 receptor tyrosine kinase 2)
- MIR4728 (microRNA 4728)
- GRB7 (growth factor receptor bound protein 7)
- MIEN1 (migration and invasion enhancer 1)
- IKZF3 (IKAROS family zinc finger 3)
- MIR548K (microRNA 548k)
- FADD (Fas associated via death domain)
- PPFIA1 (PPFI scaffold protein A1)
- FGF3 (fibroblast growth factor 3)
- CTTN (cortactin)
- ANO1 (anoctamin 1)
- FGF4 (fibroblast growth factor 4)
- CCND1 (cyclin D1)
- FGF19 (fibroblast growth factor 19)
- LTO1 (LTO1 maturation factor of ABCE1)
- PLPBP (pyridoxal phosphate binding protein)
- ADGRA2 (adhesion G protein-coupled receptor A2)
- RAB11FIP1 (RAB11 family interacting protein 1)
- ZNF703 (zinc finger protein 703)
- BRF2 (BRF2 general transcription factor IIIB subunit)
- LOC728024
- ERLIN2 (ER lipid raft associated 2)
- GOT1L1 (glutamic-oxaloacetic transaminase 1 like 1)
- SHANK2 (SH3 and multiple ankyrin repeat domains 2)

Low copy number (620):
OTOP1 LRPAP1 MIR378D1 ACOX3 LOC650293 HGFAC USP17L9P CPZ MIR548I2 USP17L5 POTEE USP17L10 RGS12 USP17L20 USP17L28 S100P DRD5 USP17L6P WDR1 LOC93622 SH3TC1 LINC00955 JAKMIP1 USP17L13 MSX1
MRFAP1 USP17L11 DEFB131A USP17L12 ZBTB49 AFAP1 GPR78 CRMP1 RAB6D LOC440910 HMX1 USP17L19 LOC401010 PLEKHB2 TMEM128 MIR4274 WFS1 BLOC1S4 USP17L15 MAN2B2 USP17L17 MRFAP1L1 USP17L27 USP17L24 MIR3138
HTT LOC285484 NSG1 MSANTD1 CYTL1 HTRA3 SLC2A9 AFAP1-AS1 LYAR ABLIM2 LOC100133461 ADRA2C MIR4798 USP17L30 DOK7 TRMT44 STX18 FLJ36777 MXD4 GRK4 POLN KCNG2 TADA2B NFATC1 PPP2R2C
MIR4800 PSAPL1 TBC1D14 FAM86EP CFAP184 SORCS2 SLC66A2 NICOL1 LOC100129931 CTDP1 HSBP1L1 SH3BP2 TXNL4A FAM193A HAUS3 TNIP2 ADD1 ASPNAT RNF4 ZFYVE28 KIAA0232 NOP14 GRPEL1 SLC75A1 NOP14-AS1
SALL3 RBFADN RBFA ATP9B PARD6G-AS1 ADNP2 PARD6G RNF169 MIR4696 CHRDL2 MIR548I4 SERPINB13 KDSR SERPINB11 SERPINB3 SERPINB5 BCL2 SERPINB4 VPS4B CNTNAP2 SERPINB12 RNF152 PIGK PIGN PHLPP1
ZCCHC2 OR6B1 OR2A14 OR2A5 TNFRSF11A OR2F2 OR2A25 RELCH OR2A2 USP33 TPK1 LOC100996669 ZZZ3 AK5 OR2F1 OR2A12 ST6GALNAC5 NOBOX GIPC2 MGC27382 MIR548F3 GATA6 PTGFR LOC400654 FABP5P3
LOC100505549 RBBP8 SERPINB7 MIGA1 MIR4741 FUBP1 LOC284294 LINC00305 NEXN CDH20 DNAJB4 ATP6V0E2 TACSTD2 PCSK9 ACADM BOD1L2 SEC11C TTC22 ATP8B1 HMSD RAX OMA1 SNORD45A CIMAP2 GRP
MSH4 LOC100505474 MIR4711 NETO1 EZH2 SNORD45B ST6GALNAC3 ASB17 MC4R CPLX4 ATP6V0E2-AS1 SLC44A5 CCBE1 MYSM1 PCOTH XRCC2 LMAN1 SERPINB2 SERPINB8 CYP2J2 SNORD45C MIPEP NARS1 ANKRD20A19P DAB1
ACTR3B PARS2 PMAIP1 HOOK1 SERPINB10 ANKRD13C-DT DHCR24 ZNF862 LOC400655 RABGGTB LINC-ROR CTAGE1 CUL1 MIR548T SRSF11 LRRC7 C7orf33 WDR7 ZRANB2-DT TXNL1 ONECUT2 FECH ST8SIA3 C1QTNF9B ANKRD13C
LHX8 PIN1P1 LRRC40 DIRAS3 RPE65 CD226 MIR1262 ZDHHC20 GIMAP1 MROH7 SACS-AS1 LOC728743 MIPEPP3 ZNF425 IL23R ZRANB2-AS1 SGCG SSPOP MNX1 LINC00327 RNF32 SERBP1 OACYLP LRRC61 GIMAP8
ZNF532 NOM1 GNG12 ZBED10P LMBR1 MIR548AJ2 MIR572 ACOT11 PLPP3 GIMAP4 BASP1P1 LOC100505817 LOC155060 GIMAP2 C8A TTC4 REPIN1 GADD45A PRKAA2 GIMAP7 MIR4744 GIMAP6 GIMAP5 C1orf141 MICU2
IL12RB2 HS3ST1 USP24 SKA3 ZNF521 SACS ZNF786 ZNF282 ZRANB2 LOC100505776 ZNF783 DEPDC1 TAFA5 TNFRSF19 GNG12-AS1 MIER1 MIR3591 SLC35D1 MALT1 RNF32-DT ACTR3C ZNF212 C8B C1orf87 ZNF746
MIR186 FYB2 DNAI4 TMEM176B RARRES2 TMEM61 TMEM176A PDIA4 ZNF775 MIR122 DYM ZNF398 GIMAP1-GIMAP5 ZNF467 ZNF777 RTTN KRABD3 SAP18 NEDD4L BSND RNU6-34P RAB28 FAM151A PATJ FLJ44313
ZNF236 UBE2U HRH4 NKX3-2 CC2D2A RPL17-C18orf32 LAMA3 LIPG RMC1 LOC100507634 ANKRD29 L1TD1 RPL17 PTGR3 TIMM21 USP1 CABYR CYB5A TTC39C ZNF407-AS1 CTH OSBPL1A MIR1539 LINC00908 MIR320C2
C1QTNF7 MGC34796 CLNK CNDP1 DOCK7 CNDP2 ADGRA3 C18orf32 ZNF516 CD8B EFCAB7 CD8A C18orf63 ANAPC1P1 DLEU2L MIR101-1 MIR3117 BOD1L1 MIR4743 MIR3671 SGIP1 ZNF407 MBP JAK1 PGM1
DIPK1C SMIM21 CTIF SMAD7 TM2D1 TSHZ1 ZNF518B LOC100131655 FBXL5 SNORD58B TBC1D22A FBXO15 NPC1 KANK4 GBA3 LINC00898 ZBED11 ROR1 SNORD58C SNORD58A LOC339298 LOC100505912 MIR5091 IMPACT INSL5
ITGB3BP DYNLT5 SNORD94 KDM3A MIR548AX LEPROT CYTOR FOXD3 LOC90784 ANGPTL3 LOC285074 IMMT AK4 DNAJC6 LINC00466 REEP1 PLGLB2 LOC729950 PDE4B GALR1 TAPT1 RNF103-CHMP3 RAVER2 BST1 TAPT1-AS1
ATG4C PTCD3 ANAPC1 MIR4794 MIR4422 ALG6 CACHD1 RGPD1 CHMP3 PROM1 FGFBP1 LEPR RNF103 MRPL35 RMND5A FGFBP2 MIR4779 POLR1A MIR3201 CD38 SNORA63 TCAF1 MIR548F4 MIR5011 CDH19
CDH7 DPP6 DSEL LOC643542 FASTK TMUB1 GBX1 GALNTL5 ASIC3 HSD52 CHPF2 ABCB8 CCDC102B AGAP3 CDK5 SLC4A2 DOK6 FGGY TMX3 MIR671 JUN NOS3 KCNH2 ASB10 SMARCD3
ABCF2 PCDH7 ATG9B GALNT11 CBLN2 SLIT2 SOCS6 TYW3 EN2 FGF9 LINC00689 SLIT2-IT1 UBE3C TNNI3K VIPR2 MIR4275 PPARGC1A DNAJB6 PTPRN2 MIR153-2 NUB1 PRKAG2-AS1 DYNC2I1 MIR218-1 XPO4
IGKV3-11 LINC00424 CRYZ NCAPG2 ALPK2 PRKAG2 WDR86-AS1 EEF1AKMT1 PAXIP1 INSIG1 PTGER3 MIR3907 CRYGN RBM33 ESYT2 IL17D WDR86 RHEB CNPY1 WLS MYO5B CFAP53 CPEB2 CXXC1 CCDC149
MIR573 SOD3 SLC35D4 STIM2 CABLES1 MIR5707 NFIA RBPJ MIR4320 DHX15 SCARNA17 RIOK3 MIR595 CCKAR PACRGL MBD1 ACAA2 MED28 ANAPC4 LAP3 SEL1L3 CLRN2 STK32B EVC ZCCHC4
NCAPG QDPR FAM184B LINC01587 DCAF16 PI4K2B LDB2 LCORL LGI2 SEPSECS SMIM20 SLC34A2 MIR548AR MIR548AQ ARHGEF35 KMT2C FPGT-TNNI3K DYNAP IFT88 RAB27B CCDC68 C18orf54 LRRIQ3 STARD6 FPGT
SKA1 TBC1D19 EVC2 KCNIP4-IT1 ARHGEF5 MIR4529 LATS2 POLI SNORD112 ARHGEF34P CTAGE4 OR2A1 OR2A9P OR2A7 TCF4 SNORA37 NEGR1 MBD2 MAPK4 RNU6-57P NEGR1-IT1 MRO KCNIP4 DCC LINC01630
ME2 MEX3C SNORD74 ELAC1 SMAD4 ZNF737 DEFB4A ZNF826P FAM90A7 FAM90A10 DEFB107B SPAG11A DEFB107A DEFB105A ZNF705B DEFB106A SPAG11B DEFB4B DEFB104B DEFB103A
